Organism: Drosophila melanogaster
Source: FlyBase gene groups

Members (2):
- Hmu (Hemomucin)
- Ssl2 (Strictosidine synthase-like 2)

Gene group: Arylesterases (AEST)
Identifier: FBgg0001620
Parent terms: subgroup of Carboxylic ester hydrolases (CEBH)
